Organism: Mus musculus
Source: miEAA, miRWalk Pathways mature

microRNAs (52):
- mmu-let-7b-5p
- mmu-let-7c-5p
- mmu-mir-100
- mmu-miR-101a-3p
- mmu-miR-106b-5p
- mmu-miR-122-5p
- mmu-miR-124-3p
- mmu-miR-125b-5p
- mmu-miR-126a-3p
- mmu-miR-136-5p
- mmu-mir-137
- mmu-miR-143-3p
- mmu-miR-145a-5p
- mmu-miR-148a-3p
- mmu-miR-148b-3p
- mmu-miR-149-5p
- mmu-miR-152-3p
- mmu-miR-15a-5p
- mmu-miR-16-5p
- mmu-miR-17-5p
- mmu-miR-181a-5p
- mmu-miR-19b-3p
- mmu-miR-219a-5p
- mmu-miR-223-3p
- mmu-miR-24-3p
- mmu-miR-26a-5p
- mmu-miR-291a-3p
- mmu-miR-291b-3p
- mmu-miR-294-3p
- mmu-miR-295-3p
- mmu-miR-297a-5p
- mmu-mir-29a
- mmu-miR-301b-3p
- mmu-miR-302d-3p
- mmu-miR-30a-5p
- mmu-miR-30e-5p
- mmu-miR-324-3p
- mmu-miR-340-5p
- mmu-miR-34b-5p
- mmu-miR-362-5p
- mmu-miR-425-5p
- mmu-miR-449a-5p
- mmu-miR-451a
- mmu-miR-466h-5p
- mmu-miR-503-5p
- mmu-miR-541-5p
- mmu-miR-709
- mmu-miR-758-3p
- mmu-miR-7b-5p
- mmu-miR-9-5p
- mmu-miR-92a-3p
- mmu-miR-93-5p

microRNA set: mmu04012 ErbB signaling pathway
